Organism: Homo sapiens
Source: ChEA3 tissue library, ovary
Content: genes co-expressed with the factor in samples of this tissue

Co-expressed genes (300):
RC3H2 DAW1 ACYP2 ANKS1B LRRIQ3 FADS6 MAGI3 SLIRP-OT1 SIM1 ZNF567 AC254944.1 RP11-16L9.1 XXBAC-B562F10.12 SLC60A2 NMNAT3 RP11-12M9.4 FSCN1P1 PPFIA3 ACER1 TMEM185A ADAM1B PRMT1P1 MAMSTR RP11-313I2.6 SLC6A9
IGHD2-15 RP11-465N4.2 ZNF860 MDFI RAB25 TRAJ61 KRTAP20-1 WI2-2373I1.1 OR8I4P DEFB133 OR5J7P IGLJ5 GPM6BP3 IGHD3-9 RP11-536C10.2 TRAJ58 BPY2 BPY2B BPY2C IGLJ6 PDE2A NF1P3 IGHD2-8 RP5-1125M8.3 FCHO1
RP11-212D3.2 CH17-223I5.10 FAM27D1 WDR59 UBE2Q2P8 ZNF211 RP11-299H22.4 RP11-467N20.6 CTD-2206N4.1 OR4A9P RP11-386D6.3 SERF1AP1 IGHD3-10 IGLJ4 RP11-417P24.1 RP11-485B17.5 CHCHD2P6 PRR20FP RP11-536P16.8 KRTAP22-1 KRTAP9-11P RP11-349N19.2 RP11-467N20.11 RP1-81D8.6 FRG2GP
RP11-536P16.4 RP11-143N13.4 GIMAP5 RP11-79C6.1 TRAJ41 AE000660.21 IGHD2-2 RP11-12P19.2 RP11-626K17.2 RP11-286H14.1 H2ACP1 RP11-436P7.2 MEF2AP1 RP11-229C3.4 RP11-474O21.2 IGHD3-3 LTBP1 ZNF777 MYH7B TRAJ57 KRTAP19-9P RP11-536C10.15 IGHD3-16 RP11-627K11.5 OR8J3
RP11-472F19.1 RP11-480G7.3 TRAJ54 RP11-56O18.1 RP11-600G3.1 RP11-56L13.6 RP3-357I16.1 RP11-102D18.1 RP4-657M3.2 RP6-14C6.3 RP11-292K15.1 RP11-285A15.1 RP11-683L23.6 RP1-73A14.1 JMJD7 WI2-2221J1.1 RP11-529J17.5 TUBBP11 RP11-380I20.2 RP11-281H11.2 RP1-253B10.2 TRIM60 RP11-139F9.1 UBE2V1P10 RP11-651H2.1
RP11-424E7.5 RP11-488I4.2 TRAJ60 RP11-817O13.1 GLUD1P5 IGHD3OR15-3A IGHD3OR15-3B RAC1P8 RPL36P1 TRIAP1P1 RP11-524L6.3 MTND2P25 CTD-2194M22.1 RP11-453N3.7 NLRP11 RP11-174C7.1 NUTM2G RP11-80F22.16 RP5-1193P9.2 IGHV3-50 RP11-384D10.1 DISP3 RP11-932O9.3 IGHJ1P RP11-960H2.1
RP11-148O7.2 AP1B1P2 AC132479.4 KRTAP12-3 RP11-453D21.1 RP11-19P22.6 RP11-510N19.2 RP11-2P2.1 RP11-349A22.3 IGKV2-36 RP5-866L20.2 RP11-745K9.2 RP11-31A23.1 RP11-221H10.1 RP13-34L8.7 OR4R1P KRTAP17-1 AC114755.2 TLR10 PRELID3BP2 TRAJ52 RP11-132E11.3 RP3-354N19.1 CTD-2206N4.5 RP11-471J7.1
RP11-552J9.13 RPL22P5 RP11-415H23.4 CTD-3073N11.7 GRK3 RP4-668E10.3 AC096649.1 RP11-350G8.4 RP11-144A16.5 RP1-20I3.3 RP11-175M2.1 CYCSP22 GOLGA6L16P RP5-1014O16.1 RP11-665E10.3 KRTAP19-6 TRAJ8 DEFB113 RP11-378N18.1 SS18L2P2 RP11-557B9.1 RP11-303G3.10 RP11-23B5.2 RP11-586K12.7 RP11-368E13.1
IGHV8-51-1 RP11-295P22.3 KRTAP5-14P RP11-822P1.1 RP11-726G23.6 RP11-244H3.4 RP4-562D20.2 SCGB1D5P RP1-66C13.1 SOCS5P1 AC008746.9 RP11-502F1.2 RP11-14J7.1 PAX3 RP11-790I12.4 CTD-2132H18.3 TRAPPC2P8 IGLV3-15 GU182357.5 RP5-1014O16.9 RP5-1014O16.10 RP11-42I10.3 RP11-793L10.1 RNF138P2 RP11-802H3.1
RBMY1J HLA-S CTD-2533K21.1 RP11-443C10.3 RP11-144A16.4 OR4X7P RP11-421B23.2 SNRPGP6 IGHD2OR15-2A IGHD2OR15-2B IGLVVII-41-1 RP11-736G13.2 RP4-813F11.3 GS1-309P15.3 RP11-197P3.1 RPS28P1 AC004866.1 CH17-184J24.5 AC006328.9 OR1AC1P LCE3B RBMY1F KRTAP8-2P RP11-265D19.8 RPL12P50
RP11-390C19.1 CTD-3216D2.4 RP11-279O22.1 RP11-429G17.2 REREP1Y AP001506.1 CTD-2533K21.2 RPS29P13 IGHVIII-5-1 AC005626.3 RP11-726G23.8 RP13-34L8.8 WARS2P1 RP11-408E5.8 AC053503.2 RP4-655L22.5 PYY3 RP11-529O20.2 AC087499.8 RP13-324D24.1 CTD-2616J11.15 RP13-483F6.2 NMTRS-TGA3-1 CYP3A54P RP4-668E10.2
AC005176.1 REXO1L9P RP5-1077B9.5 LL22NC03-84E4.13 RP11-700E23.3 RP11-677O4.5 CYCSP46 GU182360.3 RP11-29A2.1 TOMM22P2 OFD1P15Y KRTAP19-11P RP6-166C19.22 RPL7AP13 AC087651.1 XXBAC-BCX105G6.11 CTD-2230M5.1 RBMY2WP RP11-468N14.3 DLGAP5P1 RP11-733D4.2 AC005042.1 AC006335.10 AC006335.6 AC006366.3

Transcription factor: ZNF256 (zinc finger protein 256)
